Set: abnormal facial shape
Species: Homo sapiens
Database: Harmonizome dataset HPO Gene-Disease Associations
Description: An abnormal morphology (form) of the face or its components. (Human Phenotype Ontology, HP_0001999)
Link: http://compbio.charite.de/hpoweb/showterm?id=HP:0001999
Set type: phenotype
Association: gene-phenotype associations by mapping disease genes to disease phenotypes
Measurement: association by data aggregation

Genes (539):
BRAF, HEXB, PEX19, GDF5, PTF1A, ACTB, ABCC9, HBA1, IDUA, C12orf57, MOCS2, RAB3GAP1, TNNT3, ESCO2, FUCA1, ANTXR2, FLNB, CLIP2, NHS, HCCS, MMACHC, LHX4, B4GALT7, BCOR, GORAB,
KCNAB2, PALB2, ALG13, PEX1, MAP2K2, THRA, COG4, RMRP, MAFB, HDAC4, HIBCH, ZIC2, SMARCB1, ZDHHC9, TECPR2, COL9A3, TGFBR2, TRHR, SMARCA2, GP1BB, TBX2, ORC6, RAPSN, SLC16A2, NEXMIF,
KCNJ1, PTCH1, MEIS2, CPLANE1, ROR2, EFTUD2, SLCO2A1, GUSB, COL1A1, IYD, RIN2, LIFR, UBE3B, PEX13, FANCA, ANTXR1, MBD5, CASK, PEX6, MED12, TP63, PIK3R1, TFAP2B, FANCI, AGTR1,
ARID1A, COL11A2, B3GALT6, GNPTAB, NAGA, DDR2, NKX2-5, COL18A1, FANCC, ZBTB20, TG, ATRIP, DPYS, SELENON, MGP, PIGN, EHMT1, ABCD3, NPHP1, TNNI2, PTCH2, PLOD2, AP4S1, EZH2, PDE11A,
SLC2A10, DNMT3B, C2CD3, MAP2K1, B3GAT3, UFD1, PITX2, MCOLN1, OPHN1, MAGEL2, RAB3GAP2, PEX16, FGF3, TBC1D7, GK, CHRNB1, TPM3, CCBE1, SOST, CYFIP1, KCNQ1OT1, TPO, SGSH, AKT1, IDS,
COX7B, SIX3, CRLF1, DIS3L2, FANCL, RAB40AL, BLM, FOXC1, TRPS1, L1CAM, COL6A2, KCNJ8, NALCN, TRIM37, KCNE5, PAX1, HDAC8, ETFB, ZBTB18, WNT5A, NSUN2, KIF22, XYLT1, FAT4, ASPH,
RPGRIP1L, FNBP4, SMARCA4, PDE4D, DUOXA2, PLOD3, STRADA, RUNX2, WNT10A, SF3B4, POLR1C, LMNA, AIMP1, AP1S2, PIEZO2, FAM111A, CHL1, LIG4, SLC5A5, GPC3, PEX7, INSR, SMARCE1, FLNA, IGF1R,
NF1, POMGNT1, MKS1, ACE, RAB23, ACTG2, AHI1, GDF3, MYH8, SNAP29, HSPG2, B9D1, CHRND, GNAS, TBX4, BUB3, TSHB, AMMECR1, PAX3, ARMC5, ARID1B, PTH1R, COL9A1, RAD51C, SIX5,
HPGD, SLC9A6, PROP1, AP4E1, USB1, CDC6, CBL, PEX14, GHR, FLII, EFNB1, LTBP4, ATRX, GNAI3, SOS1, TMEM138, MPL, TWIST1, TCOF1, MAPK1, BRIP1, KRAS, CHRNE, GPC6, SEPTIN9,
MANBA, TBX22, CTSK, ELN, CRBN, RBBP8, ABCA5, MECP2, ALMS1, COMT, TBC1D24, GSC, AGT, PLCB4, COL6A3, CTNND2, CTDP1, TCTN2, SLC26A2, DNMT3A, HGSNAT, ANKRD11, ECEL1, FGFR3, SIX1,
PORCN, WDR81, DCHS1, FMR1, RAB39B, BPNT2, A2ML1, LIMK1, FOXE1, CEP152, SALL4, LRP2, SULF1, GPC4, ZBTB24, FKBP10, NECTIN1, LAMTOR2, PRDM16, CEP41, ZMPSTE24, ATP7A, GABRD, PAX8, GATA1,
GDF6, WNT7A, LBR, FGF20, PEPD, FANCD2, AMER1, ASXL1, SLC12A6, BMP1, G6PC1, FGFR1, SEC23A, SLC35A2, PEX26, POLR1D, POR, CILK1, RNF168, CRKL, PAX2, THRB, SLCO5A1, HMGA2, TMEM216,
INPP5E, PEX11B, NRAS, PEX12, SERPINH1, ARSB, SLC26A4, FIG4, HESX1, FBXO31, RECQL4, CANT1, FTO, MYH3, H19, SSTR5, GTF2I, CEP290, MAN1B1, LARP7, AP3B1, DLX3, DHODH, SH3PXD2B, WRN,
FANCB, NBAS, OCA2, SCARF2, BCR, TMEM237, TSHR, RFC2, PQBP1, CCDC8, TCTN1, SETBP1, GLB1, AIP, CRTAP, COL2A1, B3GLCT, PKHD1, KIF7, VARS2, MOCS1, CC2D2A, IGF2, HPSE2, TAFAZZIN,
RAI1, MID2, MEOX1, ETFA, HSD17B4, ERCC4, SMS, SMAD4, SOX9, REN, POLE, CYP24A1, ACTG1, GNPTG, PTEN, BIN1, UPF3B, POC1A, SP7, SHH, PTPN11, CHRNG, LRPPRC, GTF2IRD1, CTSA,
TPM2, CDKN1C, ELOVL4, KMT2A, NOG, HIRA, TMEM70, SEMA5A, ARX, PDHA1, TMCO1, EYA1, AHCY, FAM20C, SATB2, ITGA8, TMEM231, SMOC1, SUMF1, P3H1, STAT3, ACTA1, ERF, GLI2, NSDHL,
PEX2, BRWD3, MVK, HRAS, PCNT, NKX2-1, CSPP1, LHX3, RET, GALNS, PAK3, ZNF423, SPRED1, TCF4, MUSK, CRH, FANCF, CNTN1, PIK3CA, SLX4, SLC6A8, TGFB1, BUB1B, KANSL1, BUB1,
COL11A1, RBM8A, ATP6V0A2, TBX1, SRCAP, RNASET2, TFAP2A, OFD1, SOX11, TBL2, BMP4, NFIX, ZDHHC15, MMP2, GNE, FANCE, CEP57, OBSL1, RPS6KA3, PIGV, ADAMTSL2, TGFBR1, CAMTA1, CNTN4, MAN2B1,
RIT1, ATP10A, SALL1, ACAN, SEMA3E, POU1F1, GLA, PRKAR1A, PIGA, RAF1, COL9A2, NPHP3, TCF12, TMEM165, ATR, SNRPN, OCRL, GJA1, FBXL4, ARL13B, DYM, CHD7, FANCM, UBE3A, PHF8,
HBA2, TRIP11, ARVCF, CHST14, KAT6B, COL6A1, SUFU, CPAP, FBN1, BRCA2, CLCF1, SIX6, MRPS16, FGF9, DUOX2, PDE6D, DCAF17, FGFR2, MTM1, KCNJ2, NSD1, BCAP31, HOXD13, TMEM67, BAZ1B,
PEX3, NAGLU, SH2B1, NEU1, JAG1, FGD1, ETFDH, BANF1, CHRNA1, TUBB4A, NOTCH2, GNS, SLC35D1, ACSL4, COL1A2, SHANK3, SLC17A5, UBE2A, FANCG, SH3BP2, COL3A1, LEMD3, SIM1, AGA, SLC37A4,
AGL, GCDH, PYCR1, PEX5, EBP, TCTN3, SKI, MMP14, GBA1, CUL7, DDX11, PEX10, PHF6, MYCN
